CPNE8 (Homo sapiens): relations recorded in curated interaction databases

CPNE8 interacts with ACE2 (BioGRID) [PMID 34709727]; AFDN (BioGRID) [PMID 34079125]; ANKFY1 (BioGRID) [PMID 34079125]; ANLN (BioGRID) [PMID 33961781]; APEX1 (BioGRID) [PMID 28986522]; ARF6 (BioGRID) [PMID 34079125]; ARRB1 (IntAct/BioGRID) [PMID 17620599]; BSG (BioGRID) [PMID 34709727]; C11orf52 (BioGRID) [PMID 34079125]; CAV1 (BioGRID) [PMID 34079125]; CCDC8 (BioGRID) [PMID 24711643]; CDC42 (BioGRID) [PMID 31871319]; CFTR (IntAct) [PMID 36012204]; CSAG2 (IntAct) [PMID 32761762]; CSAG3 (IntAct) [PMID 32761762]; CSPP1 (IntAct/BioGRID) [PMID 26186194, 28514442]; CTDSPL2 (IntAct/BioGRID) [PMID 26496610]; CXADR (BioGRID) [PMID 34079125]; CYSRT1 (BioGRID) [PMID 22939629]; DIRAS3 (BioGRID) [PMID 34079125]; DNAJC5 (BioGRID) [PMID 33957083]; DNAJC5B (BioGRID) [PMID 33957083]; DYNLT1 (BioGRID) [PMID 28718761]; EBAG9 (BioGRID) [PMID 34079125]; EGFR (IntAct/BioGRID) [PMID 35384245].
CPNE8 interacts with EIF3I (BioGRID) [PMID 26344197]; ELAVL1 (BioGRID) [PMID 19322201]; EPHA4 (IntAct/BioGRID) [PMID 35384245]; EPHA7 (IntAct/BioGRID) [PMID 35384245]; FCER1G (IntAct) [PMID 31585087]; FLOT1 (BioGRID) [PMID 34079125]; GJA1 (BioGRID) [PMID 34079125]; GJD3 (BioGRID) [PMID 34079125]; HRAS (IntAct/BioGRID) [PMID 30194290, 30639242]; KRAS (IntAct/BioGRID) [PMID 30194290, 30639242, 34079125]; LAMP1 (IntAct/BioGRID) [PMID 29568061, 34079125]; LAMP2 (BioGRID) [PMID 34079125]; LAMTOR1 (BioGRID) [PMID 34079125]; LAMTOR2 (BioGRID) [PMID 22939629]; LRRC31 (BioGRID) [PMID 33005030]; LSM8 (BioGRID) [PMID 35831314]; LYN (BioGRID) [PMID 34079125]; MARCKS (BioGRID) [PMID 34079125]; MCM2 (BioGRID) [PMID 25963833]; MCM7 (BioGRID) [PMID 33961781]; MOV10 (BioGRID) [PMID 22658674]; MPI (BioGRID) [PMID 33961781]; NDUFS1 (BioGRID) [PMID 26344197]; NECAB1 (IntAct/BioGRID) [PMID 32296183]; NEIL3 (BioGRID) [PMID 35031058].
CPNE8 interacts with NRAS (IntAct/BioGRID) [PMID 30194290, 30639242]; NRP1 (BioGRID) [PMID 34709727]; NXF1 (BioGRID) [PMID 22658674]; OCLN (BioGRID) [PMID 34079125]; OGDHL (BioGRID) [PMID 33961781]; PANX1 (BioGRID) [PMID 34079125]; PARD3 (BioGRID) [PMID 34079125]; PER2 (BioGRID) [PMID 35122331]; PKHD1 (BioGRID) [PMID 34079125]; PRKACA (BioGRID) [PMID 33957083]; RAB11A (BioGRID) [PMID 34079125]; RAB35 (BioGRID) [PMID 34079125]; RAB3B (BioGRID) [PMID 34079125]; RAB4A (BioGRID) [PMID 34079125]; RAB5A (BioGRID) [PMID 34079125]; RAB7A (BioGRID) [PMID 34432599]; RAB9A (BioGRID) [PMID 34079125]; RAC1 (BioGRID) [PMID 31871319]; RAC2 (BioGRID) [PMID 31871319]; RAC3 (BioGRID) [PMID 31871319]; RAF1 (BioGRID) [PMID 36244648]; RHOA (BioGRID) [PMID 31871319]; RHOB (BioGRID) [PMID 31871319, 34079125]; RHOC (BioGRID) [PMID 31871319]; RHOD (BioGRID) [PMID 31871319].
CPNE8 interacts with RHOF (BioGRID) [PMID 31871319]; RHOG (BioGRID) [PMID 31871319]; RHOH (BioGRID) [PMID 31871319]; RHOJ (BioGRID) [PMID 31871319]; RHOQ (BioGRID) [PMID 31871319]; RHOU (BioGRID) [PMID 31871319]; RHOV (BioGRID) [PMID 31871319]; RND1 (BioGRID) [PMID 31871319]; RND2 (BioGRID) [PMID 31871319]; RND3 (BioGRID) [PMID 31871319]; RNF213 (IntAct/BioGRID) [PMID 30833792]; S100B (IntAct) [PMID 32814053]; SCRIB (IntAct) [PMID 29144123, 30126976]; SEC61B (BioGRID) [PMID 34079125]; SHMT2 (BioGRID) [PMID 22658674]; SLC25A41 (IntAct/BioGRID) [PMID 26186194, 28514442]; SNAPC1 (BioGRID) [PMID 33961781]; SORBS3 (IntAct/BioGRID) [PMID 32296183]; SPDL1 (BioGRID) [PMID 30258100]; SRSF7 (BioGRID) [PMID 33961781]; SSR1 (BioGRID) [PMID 34079125]; STX6 (BioGRID) [PMID 34079125]; STX7 (BioGRID) [PMID 34079125]; SYK (IntAct) [PMID 32814053]; TGOLN2 (IntAct/BioGRID) [PMID 29568061].
CPNE8 interacts with TJP2 (BioGRID) [PMID 34079125]; TMEM17 (IntAct/BioGRID) [PMID 26638075]; TMEM185A (IntAct/BioGRID) [PMID 26186194, 28514442, 33961781]; TMT1A (BioGRID) [PMID 34079125]; TNIP2 (BioGRID) [PMID 27609421]; TRIM67 (BioGRID) [PMID 36215168]; ZDHHC23 (BioGRID) [PMID 33961781]; ZFPL1 (BioGRID) [PMID 34079125].